Organism: Homo sapiens
Source: miEAA, NPInter mature

microRNAs (10):
hsa-miR-106a-3p, hsa-miR-185-3p, hsa-miR-216a-3p, hsa-miR-4269, hsa-miR-4763-3p, hsa-miR-486-3p, hsa-miR-6720-3p, hsa-miR-6721-5p, hsa-miR-874-3p, hsa-miR-885-3p

microRNA set: hsa-mir-210
